Arterial Diseases, Common Carotid
Homo sapiens, DisGeNET, all sources

UMLS: C0750987
Class: Disease or Syndrome

Score 0.3 or more (11):
AGT, APOE, FASLG, GSTP1, HMOX1, PLAU, PODXL, CCL2, TP53, CD163, MRAS
